Set: SK-MG-1
Species: Homo sapiens
Database: Harmonizome dataset Sanger Dependency Map Cancer Cell Line Proteomics
Link: https://cellmodelpassports.sanger.ac.uk/passports/SIDM00379
Set type: cell line
Association: gene-cell line associations by differential expression of genes across cell lines
Measurement: protein expression by mass spectrometry

Higher abundance (99):
- ACTN1 (actinin alpha 1)
- AK4 (adenylate kinase 4)
- AKAP12 (A-kinase anchoring protein 12)
- ANKZF1 (ankyrin repeat and zinc finger peptidyl tRNA hydrolase 1)
- ANLN (anillin, actin binding protein)
- ARF4 (ARF GTPase 4)
- ARL6IP1 (ARL6 interacting reticulophagy regulator 1)
- ARL6IP6 (ARF like GTPase 6 interacting protein 6)
- ATP13A3 (ATPase 13A3)
- BNIP3 (BCL2 interacting protein 3)
- BTN2A1 (butyrophilin subfamily 2 member A1)
- C5orf15 (chromosome 5 open reading frame 15)
- CA9 (carbonic anhydrase 9)
- CALD1 (caldesmon 1)
- CALU (calumenin)
- CDCP1 (CUB domain containing protein 1)
- CHST14 (carbohydrate sulfotransferase 14)
- CLIC4 (CLIC family member 4)
- CLPTM1L (CLPTM1 like)
- CSNK2A2 (casein kinase 2 alpha 2)
- DNAJB2 (DnaJ heat shock protein family (Hsp40) member B2)
- DNAJB6 (DnaJ heat shock protein family (Hsp40) member B6)
- DNAJC21 (DnaJ heat shock protein family (Hsp40) member C21)
- DSP (desmoplakin)
- EIF4G2 (eukaryotic translation initiation factor 4 gamma 2)
- EPB41L2 (erythrocyte membrane protein band 4.1 like 2)
- ERLIN1 (ER lipid raft associated 1)
- ESRP1 (epithelial splicing regulatory protein 1)
- GNAI2 (G protein subunit alpha i2)
- GOLPH3 (golgi phosphoprotein 3)
- GPR82 (G protein-coupled receptor 82)
- GXYLT1 (glucoside xylosyltransferase 1)
- HCCS (holocytochrome c synthase)
- HEMK2 (HemK methyltransferase 2, ETF1 glutamine and histone H4 lysine)
- HJURP (Holliday junction recognition protein)
- HSPA13 (heat shock protein family A (Hsp70) member 13)
- IGF2R (insulin like growth factor 2 receptor)
- ILK (integrin linked kinase)
- ITGA5 (integrin subunit alpha 5)
- ITIH3 (inter-alpha-trypsin inhibitor heavy chain 3)
- KBTBD2 (kelch repeat and BTB domain containing 2)
- KCP (kielin cysteine rich BMP regulator)
- KIF20B (kinesin family member 20B)
- KIF21A (kinesin family member 21A)
- KIF3A (kinesin family member 3A)
- LDHA (lactate dehydrogenase A)
- LDHAL6B (lactate dehydrogenase A like 6B)
- LIMS1 (LIM zinc finger domain containing 1)
- LOC100129924
- LPP (LIM domain containing preferred translocation partner in lipoma)
- LYRM7 (LYR motif containing 7)
- MAP3K20 (mitogen-activated protein kinase kinase kinase 20)
- MGAT5 (alpha-1,6-mannosylglycoprotein 6-beta-N-acetylglucosaminyltransferase)
- MICAL2 (microtubule associated monooxygenase, calponin and LIM domain containing 2)
- MTHFD2 (methylenetetrahydrofolate dehydrogenase (NADP+ dependent) 2, methenyltetrahydrofolate cyclohydrolase)
- NFATC2IP (nuclear factor of activated T cells 2 interacting protein)
- NT5E (5'-nucleotidase ecto)
- NUP155 (nucleoporin 155)
- NUP93 (nucleoporin 93)
- OFD1 (OFD1 centriole and centriolar satellite protein)
- OSMR (oncostatin M receptor)
- P4HA1 (prolyl 4-hydroxylase subunit alpha 1)
- PALLD (palladin, cytoskeletal associated protein)
- PARVA (parvin alpha)
- PDK1 (pyruvate dehydrogenase kinase 1)
- PICALM (phosphatidylinositol binding clathrin assembly protein)
- PLA2G15 (phospholipase A2 group XV)
- POFUT1 (protein O-fucosyltransferase 1)
- POFUT2 (protein O-fucosyltransferase 2)
- POLR1G (RNA polymerase I subunit G)
- PPIF (peptidylprolyl isomerase F)
- PPME1 (protein phosphatase methylesterase 1)
- PRKAA1 (protein kinase AMP-activated catalytic subunit alpha 1)
- PSMD2 (proteasome 26S subunit ubiquitin receptor, non-ATPase 2)
- PURB (purine rich element binding protein B)
- RHEB (Ras homolog, mTORC1 binding)
- RIC8A (RIC8 guanine nucleotide exchange factor A)
- SAR1A (secretion associated Ras related GTPase 1A)
- SEC22B (SEC22 homolog B, vesicle trafficking protein)
- SEC23A (SEC23 homolog A, COPII component)
- SEC24A (SEC24 homolog A, COPII component)
- SEMA7A (semaphorin 7A (JohnMiltonHagen blood group))
- SFXN1 (sideroflexin 1)
- SLC25A6 (solute carrier family 25 member 6)
- SLC2A1 (solute carrier family 2 member 1)
- SNX3 (sorting nexin 3)
- SORT1 (sortilin 1)
- TAF6 (TATA-box binding protein associated factor 6)
- TAF8 (TATA-box binding protein associated factor 8)
- TAGLN (transgelin)
- TFRC (transferrin receptor)
- TGFBI (transforming growth factor beta induced)
- TNRC6B (trinucleotide repeat containing adaptor 6B)
- TPM1 (tropomyosin 1)
- TRIO (trio Rho guanine nucleotide exchange factor)
- TRIP13 (thyroid hormone receptor interactor 13)
- VAMP7 (vesicle associated membrane protein 7)
- VCL (vinculin)
- YKT6 (YKT6 vesicular SNARE protein)

Lower abundance (96):
- DOK3 (docking protein 3)
- COA7 (cytochrome c oxidase assembly factor 7)
- RUVBL1 (RuvB like AAA ATPase 1)
- TP53BP1 (tumor protein p53 binding protein 1)
- NHLRC3 (NHL repeat containing 3)
- LOC105369582
- CCNB2 (cyclin B2)
- CEP250 (centrosomal protein 250)
- COX7A2L (cytochrome c oxidase subunit 7A2 like)
- CDK9 (cyclin dependent kinase 9)
- KIAA1143 (KIAA1143)
- POLR3A (RNA polymerase III subunit A)
- MLKL (mixed lineage kinase domain like pseudokinase)
- WIZ (WIZ zinc finger)
- USP8 (ubiquitin specific peptidase 8)
- TTTY16 (testis expressed transcript, Y-linked 16)
- RBM26 (RNA binding motif protein 26)
- SRRM2 (serine/arginine repetitive matrix 2)
- CLN6 (CLN6 transmembrane ER protein)
- HINT2 (histidine triad nucleotide binding protein 2)
- PRUNE2 (prune homolog 2 with BCH domain)
- ANKRD28 (ankyrin repeat domain 28)
- EPS8 (EGFR pathway substrate 8, signaling adaptor)
- GATA3 (GATA binding protein 3)
- POLG2 (DNA polymerase gamma 2, accessory subunit)
- IL13RA1 (interleukin 13 receptor subunit alpha 1)
- MSTO1 (misato mitochondrial distribution and morphology regulator 1)
- EIF2AK4 (eukaryotic translation initiation factor 2 alpha kinase 4)
- NSMCE2 (NSE2 SUMO ligase component of SMC5/6 complex)
- UBL7 (ubiquitin like 7)
- MOV10 (Mov10 RNA helicase)
- ZNF462 (zinc finger protein 462)
- PPIG (peptidylprolyl isomerase G)
- POU6F2 (POU class 6 homeobox 2)
- ING5 (inhibitor of growth family member 5)
- CBLL1 (Cbl proto-oncogene like 1)
- RNF169 (ring finger protein 169)
- LAMTOR5 (late endosomal/lysosomal adaptor, MAPK and MTOR activator 5)
- EHMT2 (euchromatic histone lysine methyltransferase 2)
- CRELD2 (CRELD disulfide isomerase 2)
- GOSR1 (golgi SNAP receptor complex member 1)
- TRIM33 (tripartite motif containing 33)
- SUGP1 (SURP and G-patch domain containing 1)
- AAGAB (alpha and gamma adaptin binding protein)
- SUPT4H1 (SPT4 homolog, DSIF elongation factor subunit)
- AKAP13 (A-kinase anchoring protein 13)
- AKAP1 (A-kinase anchoring protein 1)
- PNKP (polynucleotide kinase 3'-phosphatase)
- CNPY2 (canopy FGF signaling regulator 2)
- TMEM184C (transmembrane protein 184C)
- EHHADH (enoyl-CoA hydratase and 3-hydroxyacyl CoA dehydrogenase)
- CLP1 (cleavage factor polyribonucleotide kinase subunit 1)
- URM1 (ubiquitin related modifier 1)
- PDE6D (phosphodiesterase 6D)
- PRCC (proline rich mitotic checkpoint control factor)
- HAX1 (HCLS1 associated protein X-1)
- MMP1 (matrix metallopeptidase 1)
- HSD17B10 (hydroxysteroid 17-beta dehydrogenase 10)
- ZNF316 (zinc finger protein 316)
- FCF1 (FCF1 rRNA-processing protein)
- XPO6 (exportin 6)
- NDUFB1 (NADH:ubiquinone oxidoreductase subunit B1)
- ISY1 (ISY1 spliceosome associated protein)
- GPX4 (glutathione peroxidase 4)
- CXXC1 (CXXC finger protein 1)
- LAMTOR2 (late endosomal/lysosomal adaptor, MAPK and MTOR activator 2)
- RBM33 (RNA binding motif protein 33)
- ZNF687 (zinc finger protein 687)
- PREPL (prolyl endopeptidase like)
- MARK2 (microtubule affinity regulating kinase 2)
- CHLSN (cholesin)
- RBM4B (RNA binding motif protein 4B)
- TRAFD1 (TRAF-type zinc finger domain containing 1)
- TKFC (triokinase and FMN cyclase)
- ATXN3 (ataxin 3)
- ATF7IP (activating transcription factor 7 interacting protein)
- PTRHD1 (peptidyl-tRNA hydrolase domain containing 1)
- RPRD1A (regulation of nuclear pre-mRNA domain containing 1A)
- THOC6 (THO complex subunit 6)
- NDUFB6 (NADH:ubiquinone oxidoreductase subunit B6)
- MAN2B2 (mannosidase alpha class 2B member 2)
- LOC105369747 (uncharacterized LOC105369747)
- PHF2 (PHD finger protein 2)
- ROR1 (ROR family WNT receptor 1)
- PTX3 (pentraxin 3)
- FRA1C (fragile site, aphidicolin type, common, fra(1)(p31.2))
- TP53I3 (tumor protein p53 inducible protein 3)
- CHTF18 (chromosome transmission fidelity factor 18)
- ZMYND8 (zinc finger MYND-type containing 8)
- CGGBP1 (CGG triplet repeat binding protein 1)
- SFT2D2 (SFT2 domain containing 2)
- RNASEL (ribonuclease L)
- POLR2M (RNA polymerase II subunit M)
- CTSS (cathepsin S)
- TSC22D4 (TSC22 domain family member 4)
- DCAKD (dephospho-CoA kinase domain containing)
